Organism: Homo sapiens
Source: miEAA, NPInter mature

microRNAs (43):
- hsa-miR-10b-3p
- hsa-miR-1197
- hsa-miR-1208
- hsa-miR-134-5p
- hsa-miR-193b-3p
- hsa-miR-19a-3p
- hsa-miR-29a-3p
- hsa-miR-29b-2-5p
- hsa-miR-302a-3p
- hsa-miR-302b-3p
- hsa-miR-302d-3p
- hsa-miR-302e
- hsa-miR-3145-3p
- hsa-miR-326
- hsa-miR-330-3p
- hsa-miR-331-3p
- hsa-miR-338-3p
- hsa-miR-372-3p
- hsa-miR-373-3p
- hsa-miR-425-3p
- hsa-miR-4269
- hsa-miR-4279
- hsa-miR-4311
- hsa-miR-4328
- hsa-miR-452-3p
- hsa-miR-497-3p
- hsa-miR-503-3p
- hsa-miR-520a-5p
- hsa-miR-520b-3p
- hsa-miR-520c-3p
- hsa-miR-520d-5p
- hsa-miR-520e-3p
- hsa-miR-532-3p
- hsa-miR-545-3p
- hsa-miR-548p
- hsa-miR-589-3p
- hsa-miR-593-3p
- hsa-miR-613
- hsa-miR-7-1-3p
- hsa-miR-7-2-3p
- hsa-miR-744-3p
- hsa-miR-873-5p
- hsa-miR-96-3p

microRNA set: CDK12
